# filamentous growth of a population of unicellular organisms in response to starvation

Organism: Candida albicans SC5314
Source: Gene Ontology annotations
Aspect: biological process
Evidence codes: IGI genetic interaction; IMP mutant phenotype

The process in which a group of unicellular organisms grow in a threadlike, filamentous shape in response to deprivation of nourishment.

Genes annotated directly (209):
- FGR47: acts upstream of or within, IMP PMID:12773383
- ECM25: acts upstream of or within, IMP PMID:18368314
- SNF4: acts upstream of or within, IMP PMID:12773383
- DYN1: acts upstream of or within, IMP PMID:15590831
- FGR15: acts upstream of or within, IMP PMID:12773383
- HDA1: acts upstream of or within, IMP PMID:20730094
- RDI1: acts upstream of or within, IMP PMID:12773383
- FGR2: acts upstream of or within, IMP PMID:12773383
- DDR48 (DNA damage-responsive protein 48): acts upstream of or within, IMP PMID:18509269
- HYM1: acts upstream of or within, IMP PMID:18843050
- TSA1B: acts upstream of or within, IGI with CGD:CAL0005458 PMID:16102003
- CDC39: acts upstream of or within, IMP PMID:12773383; IMP PMID:20141603
- FGR18: acts upstream of or within, IMP PMID:12773383
- PSD2: acts upstream of or within, IMP PMID:20132453
- FGR6-10: acts upstream of or within, IMP PMID:12773383
- ASH1: acts upstream of or within, IMP PMID:12446785
- MDS3: acts upstream of or within, IMP PMID:12524333
- CAS4: acts upstream of or within, IMP PMID:18843050
- UME6: acts upstream of or within, IMP PMID:18216277
- NDH51: acts upstream of or within, IMP PMID:12081465
- BNA4: acts upstream of or within, IMP PMID:12773383
- TOP2: acts upstream of or within, IMP PMID:22203422
- IMH3 (IMP dehydrogenase): acts upstream of or within, IMP PMID:20571955
- CAALFM_C505510CA: acts upstream of or within, IMP PMID:12773383
- RPO21: acts upstream of or within, IMP PMID:12773383
- CAALFM_CR07570WA: acts upstream of or within, IMP PMID:12773383
- TPS2: acts upstream of or within, IMP PMID:11988502
- CAALFM_C602980CA: acts upstream of or within, IMP PMID:12773383
- GPR1: acts upstream of or within, IMP PMID:15302825; IGI with CGD:CAL0006364 PMID:15302825
- FGR22: acts upstream of or within, IMP PMID:12773383
- MLT1: acts upstream of or within, IMP PMID:12773383
- SUR7: acts upstream of or within, IMP PMID:20433738
- CYR1: acts upstream of or within, IMP PMID:16856944
- DCK2: acts upstream of or within, IMP PMID:12773383
- ARC40: acts upstream of or within, IMP PMID:12773383
- PLD1: acts upstream of or within, IMP PMID:11283284
- IPT1: acts upstream of or within, IMP PMID:16246085
- GPI7 (mannose-ethanolamine phosphotransferase): acts upstream of or within, IMP PMID:11994163
- FGR13 (Fgr13p): acts upstream of or within, IMP PMID:12773383
- CAALFM_C103870CA: acts upstream of or within, IMP PMID:12773383
- CLA4: acts upstream of or within, IMP PMID:9259554
- VID27: acts upstream of or within, IMP PMID:12773383
- WAL1: acts upstream of or within, IMP PMID:15075276; IMP PMID:20656786
- FAB1: acts upstream of or within, IMP PMID:12117957
- MAL2: acts upstream of or within, IMP PMID:12773383
- KAR3: acts upstream of or within, IMP PMID:18586948
- TSC2: acts upstream of or within, IMP PMID:19095072
- CSI2: acts upstream of or within, IMP PMID:12773383
- VRP1: acts upstream of or within, IMP PMID:20656786
- FGR46: acts upstream of or within, IMP PMID:12773383
- CAALFM_C307670WA: acts upstream of or within, IMP PMID:12773383
- CDC5: acts upstream of or within, IMP PMID:12773383
- YTM1 (Ytm1p): acts upstream of or within, IMP PMID:12773383
- ERG13: acts upstream of or within, IMP PMID:12773383
- HEX3: acts upstream of or within, IMP PMID:12773383
- HST7: acts upstream of or within, IMP PMID:8917571; IMP PMID:8917572; IMP PMID:9596738; IGI with CGD:CAL0000217 PMID:9596738
- SOG2 (Sog2p): acts upstream of or within, IMP PMID:18843050
- FGR10: acts upstream of or within, IMP PMID:12773383
- CAALFM_C302760CA: acts upstream of or within, IMP PMID:19779551
- FGR32: acts upstream of or within, IMP PMID:12773383
- BIG1 (Big1p): acts upstream of or within, IMP PMID:16552067
- RAS2 (Ras2p): acts upstream of or within, IMP PMID:12773383
- EDC3: acts upstream of or within, IMP PMID:22056521
- PEP7: acts upstream of or within, IMP PMID:17005990
- ZCF11: acts upstream of or within, IMP PMID:12773383
- MHP1: acts upstream of or within, IMP PMID:12773383
- SNT1 (Snt1p): acts upstream of or within, IMP PMID:12773383
- RIM9 (Rim9p): acts upstream of or within, IMP PMID:22381911
- CAT1: acts upstream of or within, IMP PMID:18352908
- PSD1: acts upstream of or within, IMP PMID:20132453
- STE13: acts upstream of or within, IMP PMID:12773383
- IRS4 (Irs4p): acts upstream of or within, IMP PMID:16151204
- NIK1: acts upstream of or within, IMP PMID:9618540
- CDC19 (pyruvate kinase): acts upstream of or within, IMP PMID:12773383
- VPS34: acts upstream of or within, IMP PMID:11065354; IMP PMID:15632428
- DIP2: acts upstream of or within, IMP PMID:12773383
- RHB1 (putative GTPase): acts upstream of or within, IMP PMID:19095072
- POP2: acts upstream of or within, IMP PMID:21299651
- ECM29: acts upstream of or within, IMP PMID:12773383
- OLE1: acts upstream of or within, IMP PMID:15184585
- MOB2: acts upstream of or within, IMP PMID:19779551; IMP PMID:18843050
- UBR1: acts upstream of or within, IMP PMID:12773383
- CEK1: acts upstream of or within, IMP PMID:9596738; IMP PMID:9398674
- BNI4: acts upstream of or within, IMP PMID:12773383
- VPS52: acts upstream of or within, IMP PMID:20141603
- MKC1: acts upstream of or within, IMP PMID:9493378
- NRG2: acts upstream of or within, IMP PMID:12773383
- FCY2: acts upstream of or within, IMP PMID:12773383
- MNN2: acts upstream of or within, IMP PMID:16467465; IMP PMID:12773383
- MEP2: acts upstream of or within, IMP PMID:15819622
- CAALFM_C503480CA (uncharacterized protein): acts upstream of or within, IMP PMID:22438810
- LIP5: acts upstream of or within, IMP PMID:12773383
- FCR1: acts upstream of or within, IMP PMID:12773383
- DAC1: acts upstream of or within, IMP PMID:11705974
- SPT5: acts upstream of or within, IMP PMID:12773383
- FGR41: acts upstream of or within, IMP PMID:12773383
- FGR6-3 (pseudo): acts upstream of or within, IMP PMID:12773383
- CBK1: acts upstream of or within, IMP PMID:12773383; IMP PMID:18843050
- RAV2: acts upstream of or within, IMP PMID:12773383
- FGR34: acts upstream of or within, IMP PMID:12773383
- KRE5: acts upstream of or within, IMP PMID:15590817
- TSC11: acts upstream of or within, IMP PMID:12773383
- FGR16: acts upstream of or within, IMP PMID:12773383
- KEM1: acts upstream of or within, IMP PMID:15183877; IMP PMID:20571955
- ARP2: acts upstream of or within, IMP PMID:20141603
- SHE3: acts upstream of or within, IMP PMID:19779551
- CCT8: acts upstream of or within, IMP PMID:9846730
- FET34: acts upstream of or within, IMP PMID:23579686
- OCH1: acts upstream of or within, IMP PMID:16263704
- FGR27: acts upstream of or within, IMP PMID:12773383
- CAALFM_C302290WA: acts upstream of or within, IMP PMID:12773383
- MYO5: acts upstream of or within, IMP PMID:12455956; IMP PMID:15470256
- PHHB: acts upstream of or within, IMP PMID:12773383
- CDS1: acts upstream of or within, IMP PMID:12773383
- FGR3: acts upstream of or within, IMP PMID:12773383
- RFG1: acts upstream of or within, IMP PMID:12773383
- EFG1: acts upstream of or within, IMP PMID:11290709
- ASC1: acts upstream of or within, IMP PMID:20929924; IMP PMID:21221944
- FGR24: acts upstream of or within, IMP PMID:12773383
- TSA1: acts upstream of or within, IMP PMID:16102003; IGI with CGD:CAF0007120 PMID:16102003
- ALO1: acts upstream of or within, IMP PMID:11349062
- TPI1: acts upstream of or within, IMP PMID:12773383
- CAALFM_CR08430WA: acts upstream of or within, IMP PMID:12773383
- FGR39 (Fgr39p): acts upstream of or within, IMP PMID:12773383
- IAH1: acts upstream of or within, IMP PMID:12773383
- ECM4: acts upstream of or within, IMP PMID:12773383
- CSC25: acts upstream of or within, IMP PMID:12773383
- ADR1: acts upstream of or within, IMP PMID:12773383
- TPK2: acts upstream of or within, IMP PMID:10652099; IMP PMID:11886556
- NOC2: acts upstream of or within, IMP PMID:12773383
- CAALFM_C110880WA: acts upstream of or within, IMP PMID:12773383
- FGR12: acts upstream of or within, IMP PMID:12773383
- CRZ1: acts upstream of or within, IMP PMID:16468987
- FGR29: acts upstream of or within, IMP PMID:12773383
- FGR28: acts upstream of or within, IMP PMID:12773383
- ECM33: acts upstream of or within, IMP PMID:15470113
- PTC8: acts upstream of or within, IMP PMID:19049858
- RCK2 (serine/threonine protein kinase): acts upstream of or within, IMP PMID:20402792
- DCK1: acts upstream of or within, IMP PMID:12773383
- FGR38: acts upstream of or within, IMP PMID:12773383
- STE23: acts upstream of or within, IMP PMID:12773383
- RTA4: acts upstream of or within, IMP PMID:12773383
- VPS41: acts upstream of or within, IMP PMID:12773383
- SKN7: acts upstream of or within, IMP PMID:15039366
- CPH1: acts upstream of or within, IMP PMID:7992058; IMP PMID:9596738; IGI with CGD:CAL0005224 PMID:9596738
- SIT4: acts upstream of or within, IMP PMID:14731272
- CCR4: acts upstream of or within, IMP PMID:21299651; IMP PMID:12773383
- POB3: acts upstream of or within, IMP PMID:12773383
- MRP2: acts upstream of or within, IMP PMID:12773383
- SCH9 (serine/threonine protein kinase): acts upstream of or within, IMP PMID:20345900
- APM1: acts upstream of or within, IMP PMID:12773383
- SSU1: acts upstream of or within, IMP PMID:12773383
- BNI1: acts upstream of or within, IMP PMID:16215178
- GPA2: acts upstream of or within, IMP PMID:15302825; IMP PMID:12477787; IMP PMID:15673611; IGI with CGD:CAL0002585 PMID:15302825
- CMP1: acts upstream of or within, IMP PMID:12753189
- GUP1: acts upstream of or within, IMP PMID:20843317
- PEP8: acts upstream of or within, IMP PMID:12773383
- SMC5: acts upstream of or within, IMP PMID:12773383
- CEK2: acts upstream of or within, IMP PMID:12773383
- FGR6-4: acts upstream of or within, IMP PMID:12773383
- SET3: acts upstream of or within, IMP PMID:12773383
- FGR17: acts upstream of or within, IMP PMID:12773383
- FGR23: acts upstream of or within, IMP PMID:12773383
- FGR37: acts upstream of or within, IMP PMID:12773383
- FGR50: acts upstream of or within, IMP PMID:12773383
- ERG1: acts upstream of or within, IMP PMID:16246085
- PMT1: acts upstream of or within, IMP PMID:10809683; IMP PMID:9694829
- ESC4: acts upstream of or within, IMP PMID:12773383
- CAALFM_C111120CA: acts upstream of or within, IMP PMID:12773383
- MP65: acts upstream of or within, IMP PMID:17217426
- SRR1: acts upstream of or within, IMP PMID:21841121
- PIN4: acts upstream of or within, IMP PMID:12773383
- FGR51: acts upstream of or within, IMP PMID:12773383
- CAALFM_C110710CA: acts upstream of or within, IMP PMID:12773383
- SNF5 (Snf5p): acts upstream of or within, IMP PMID:22359502
- GOA1: acts upstream of or within, IMP PMID:19717740
- RSR1: acts upstream of or within, IMP PMID:12773383
- KIP4: acts upstream of or within, IMP PMID:12773383
- ERG5 (C-22 sterol desaturase): acts upstream of or within, IMP PMID:12773383
- CHT2: acts upstream of or within, IMP PMID:19779551
- BRG1: acts upstream of or within, IMP PMID:12773383
- AFT2: acts upstream of or within, IMP PMID:20595261
- KIC1: acts upstream of or within, IMP PMID:18843050
- RNR1 (ribonucleotide-diphosphate reductase subunit): acts upstream of or within, IMP PMID:12773383
- GIR2: acts upstream of or within, IMP PMID:12773383
- HGT12: acts upstream of or within, IMP PMID:16084700
- ESS1: acts upstream of or within, IMP PMID:11805043
- ENP1: acts upstream of or within, IMP PMID:12773383
- PMT6: acts upstream of or within, IMP PMID:10809683
- BRE1: acts upstream of or within, IMP PMID:12773383
- RPL16A: acts upstream of or within, IMP PMID:12773383
- GLN3: acts upstream of or within, IMP PMID:17369441
- SNQ2: acts upstream of or within, IMP PMID:12773383
- SOD1: acts upstream of or within, IMP PMID:12427960
- SPT6: acts upstream of or within, IMP PMID:12773383; IMP PMID:20060921
- SSK1: acts upstream of or within, IMP PMID:10639412
- BUD20: acts upstream of or within, IMP PMID:12773383
- CZF1: acts upstream of or within, IMP PMID:12773383
- CSR1: acts upstream of or within, IMP PMID:12773383
- TFG1: acts upstream of or within, IMP PMID:12773383
- TUP1: acts upstream of or within, IMP PMID:12773383
- SRG1: acts upstream of or within, IMP PMID:12773383
- SHA3: acts upstream of or within, IMP PMID:12773383
- SIN3: acts upstream of or within, IMP PMID:12773383
- CHO1 (CDP-diacylglycerol-serine O-phosphatidyltransferase): acts upstream of or within, IMP PMID:12773383; IMP PMID:20132453
- RPL6: acts upstream of or within, IMP PMID:12773383
- RIM8: acts upstream of or within, IMP PMID:10601209
- FGR14: acts upstream of or within, IMP PMID:12773383
- CST20: acts upstream of or within, IMP PMID:8917571; IMP PMID:8917572; IMP PMID:9596738; IGI with CGD:CAL0005777 PMID:9596738

Identifier: GO:0036170
Parent terms: is a response to starvation; is a filamentous growth of a population of unicellular organisms
